Organism: Homo sapiens
Source: GenCC gene-disease validity submissions

Genes (1):
- PNKP (polynucleotide kinase 3'-phosphatase): strong (autosomal recessive, Ambry Genetics); definitive (autosomal recessive, ClinGen) PMID:15385968 PMID:20118933; strong (autosomal recessive, Labcorp Genetics (formerly Invitae)) PMID:20118933 PMID:23224214; strong (autosomal recessive, PanelApp Australia) PMID:31436889 PMID:31707899

Disease: microcephaly, seizures, and developmental delay
Identifier: MONDO:0013254
